TRIM23 (Homo sapiens): relations recorded in MSigDB transcription factor motif sets

TRIM23 has its expression controlled by AHR; GFI1; IRF1; LMO2; MYOD1; TCF3.